SLC2A4RG (SLC2A4 regulator)
Homo sapiens, ChEA3 tissue library, retina

Content: genes co-expressed with the factor in samples of this tissue

Co-expressed genes (300):
CCDC102A, TRADD, RPS6KA4, DECR2, ARHGEF1, TSSK6, PLOD3, TNIP2, ARPC1B, MPG, CENPB, GSDMD, EIF6, CD151, IKBKG, YDJC, KRT8, FADD, TOMM34, NELFB, TELO2, NIBAN2, BCL2L12, TRIP6, APRT,
FPGS, FBXL8, TWF2, PLIN3, EMD, DDX54, LIME1, PTBP1, HDAC7, ABHD17A, ADISSP, PPM1F, PLEKHN1, TUBA1C, SLC10A3, TPD52L2, TNFRSF12A, SZRD1, ARFGAP1, MRPL4, POFUT1, SYDE1, BORCS8-MEF2B, GALE, CHMP1A,
IKBKGP1, GNB2, YIF1B, APMAP, MAPK12, MAP3K11, MSN, ICAM3, ARPC4, INO80E, ZGPAT, SLC52A2, HGH1, TOR4A, EVA1B, TSPAN4, PSMB8, WDR46, RAB34, GNA12, BRI3, SIRT6, CSNK1G2, ARPC1A, TK1,
TAF6, DNAAF5, RAB43, CAPN1, POLR2L, CAPN15, CLIC1, CCDC61, C19orf48P, DGKQ, ITPA, TBL3, MAFK, IRAK1, CMTM7, HPS6, MRPL12, VPS9D1, EFHD2, WBP1LP2, KCNJ5-AS1, GRK6, BCAT2, CDKN2A, PLS3,
TNFRSF1A, CKLF-CMTM1, MED22, UNC45A, CD59, RGS19, TSPAN17, PPP4C, AGPAT2, UROD, ILK, SNRPB, NOC4L, MVP, TUBB6, GFER, CTU2, TOR1A, SHMT2, PSMB10, GPX1P1, RP11-196G11.1, PARP3, SIRT7, VAMP5,
PNPLA2, MRPS12, PPP1R14B, TALDO1, BRMS1, IFRD2, SPATA2L, LZTS2, GIPC1, REEP4, RHOC, ZNF668, PSMC3, RPS2P5, FBXO17, SLC35B2, PLEKHF1, PRELID1, MGAT4B, CYFIP1, LMF2, JOSD2, TXNRD1, CTU1, IKBKE,
PROCR, ACSF2, RP4-583P15.15, CCM2, POLR2E, S100A16, PLK1, COA4, DGKZ, OGFR, MBOAT7, DHX37, GSTO1, SHKBP1, APEX2, FLNA, SLC39A13, RP11-5A19.5, NACC1, SAE1, EHBP1L1, HGS, ABHD16B, HOMER3, WDR18,
ADAT3, GTPBP6, MBD3, TMEM187, CANT1, RPS2, SIPA1, PHGDH, ANXA7, PES1, NECAP2, GNAI2, ELL, SEC13, METRN, BCAR1, RANGAP1, THOC6, DTYMK, HSPB1, QSOX1, QPCTL, NMRAL1, AJUBA, REXO2,
DRAP1, LRRC8E, ELMO3, E2F4, SIX5, PSMA7, SPR, S100A3, SLC35A2, RAB32, NUBP2, RP11-977G19.10, DBNL, MYDGF, ZNF837, NAA10, EVA1A, FDX2, TRIP10, CCDC137, ANXA2, ADRM1, HDAC10, AP5B1, AXIN1,
RUVBL2, NQO1, EHD1, RNF166, PLEKHH3, MAP2K3, RITA1, CHST14, MT1E, RPUSD1, NCLN, RASSF7, RBM42, FHL2, TMEM250, ENTPD6, CIB1, ACOT9, TRAF7, CEBPB, TXN, IRF3, AP2S1, ANXA1, GPR176,
ASL, EMP3, AMDHD2, TREX2, KIF1C, CDC20, DNASE1L1, FZR1, DAPK3, LMNB2, TAGLN2, TMEM256-PLSCR3, NANS, CTC-360G5.8, SNAPC2, TMCO4, PACSIN3, HMBS, PIEZO1, RRP12, DNPEP, ZBTB45P1, GRWD1, UNC93B1, FAH,
RAB35, GANAB, YY2, STX4, TRIM21, MCIDAS, ARHGDIA, VASP, ELOVL1, POC1A, UBL4A, TEAD4, CD58, PLA2G15, SPINDOC, NUDT18, BCL9L, YKT6, NELFE, NKX2-5, C11orf68, STAT6, CTB-50L17.10, INPPL1, MRPL52
